Organism: Homo sapiens
Source: Gene Ontology annotations
Aspect: molecular function
Evidence codes: IBA biological aspect of ancestor; IDA direct assay; NAS non-traceable author statement

Genes annotated directly (1):
- TDP1: enables, IDA PMID:17118488; IDA PMID:17576665; IDA PMID:17948061; IDA PMID:22822062; 1 more

Complexes and other annotated entities (1):
- XRCC1 DNA repair complex: enables, NAS PMID:33087283

GO term: 3'-tyrosyl-DNA phosphodiesterase activity
Catalysis of the hydrolysis of 3'-phosphotyrosyl groups formed as covalent intermediates (in DNA backbone breakage) between DNA topoisomerase I and DNA.
Identifier: GO:0017005
Parent terms: is a tyrosyl-DNA phosphodiesterase activity
